Organism: Homo sapiens
Source: Harmonizome dataset JASPAR Predicted Human Transcription Factor Targets 2025
Set type: transcription factor
Association: target gene-transcription factor associations predicted using known transcription factor binding site motifs
Measurement: association by computational motif search

Genes (2248):
H4C15, PRR20E, H3C7, H2BC4, SLC39A13-AS1, ARHGEF7, GLMN, MPC1L, H2AC11, FGGY, TNFRSF8, TVP23C-CDRT4, SPNS1, SLC38A1, RARB, CENPO, RAB43, CX3CR1, TCF7L2, CTAGE8, SLC48A1, GYG2, SLC25A2, RCBTB1, ALOX15B,
CXCL10, SPATA16, NMUR2, TRIM49D2, DACT1, PRAMEF8, SLC9A7, CDKL4, TCIM, SLC35G2, H3C13, PLEKHA6, RAB2B, PCYT1B, ADAMTS13, MBD5, AWAT2, TRIM6-TRIM34, TMPRSS11D, PRNP, VCAM1, RNF14, MPZ, TM4SF20, SAMD9L,
MINDY3, CYP3A7-CYP3A51P, CLSTN1, SLC10A4, SULT1C4, CAPZA3, PLCZ1, IPO9, HLA-DQB2, PGM1, HS2ST1, SELENOF, LRIF1, SEH1L, PINX1, ERCC6L2, SPINT4, BEND2, MITF, CNOT6, FGF17, GPAA1, MYO1E, SLC27A2, GMNN,
UBE4A, EPHX4, ZNF680, ZNF444, ADCK5, METTL15, GPR88, ADD3, KDM1B, TPMT, STIM2, TGFBRAP1, RANGRF, POTEB3, SPTSSA, B3GLCT, NUTM2G, ATCAY, CD34, DKK2, TBCEL, LINC02854, PRSS53, POTEG, SYT12,
CD1E, MAP1LC3C, HERC6, MSR1, ABCA10, PP2D1, SAA2, TMEM108, GRID2IP, AREG, ZZZ3, SRP54, FUNDC1, TMEM62, AARD, CRY2, PDE6G, EIF3J, CNOT3, MAPRE2, SPHK2, RPL18, ACKR1, ATP5MG, SPANXA2,
VPS11, RNF150, EIF5AL1, S100A8, TVP23B, PPY, AMPD2, AKTIP, LIPC, BCAP29, TET2, CCSER1, GLRA2, RYBP, SIRPB2, HOGA1, SFI1, ZBTB22, DNAJC6, KCNA2, KLHL31, PAGE1, OR6C74, EXOC4, SP6,
CDK11B, DHX34, PPIL3, APLP2, CYP2E1, RMND1, ATF7, KDSR-DT, CREB3L2, UGT3A2, OR5H6, ACAD10, C6orf89, RSL1D1, COPS5, DGUOK, PRR19, SPPL2A, LRRC59, IL1R2, CLDN22, ITIH2, MSANTD3-TMEFF1, SLITRK2, KCNMB1,
DMTF1, ETFDH, LLGL1, LGALS3, MAP4K5, WNT3, WNT9B, SELENOP, BAX, MTRFR, PSMC5, VPS72, CCKAR, LIPM, EEF1AKMT4-ECE2, KRTAP11-1, MRGPRX4, THOC1, KBTBD12, PMEL, CYP4Z1, DHDDS, GABPA, EPYC, ARSI,
DHX58, EPB41L1, NUP205, RALGAPB, LHFPL1, ICE2, VSIR, RRAD, TNPO2, FXYD2, TOMM7, CDH17, GTPBP6, RHOBTB3, OR4D10, PRPS1L1, GNPTAB, DNTT, WWTR1, PSMA3, ANKRD7, ATF6B, TMEM74, SGK3, FIRRM,
LRTM1, AOX1, TMEM17, UBAP1L, SANBR, ARB2A, ITFG1, BAHD1, GYPE, HPSE, SLC6A13, ACOT12, SRGAP2, UBE2Z, RNF113A, CMTM1, RAB14, OR4C15, TYMS, MRC1, SEMA6A, CYP2C19, ZXDC, HNMT, ZC3H12D,
NUP155, CENPE, PRR14, LTO1, TANK, SATB2, MIURF, MAGEA3, NLK, KLHL35, OSGEPL1, ABCG1, CALHM6, IFNAR2, CATSPER3, FOLR2, IFIT2, MROH2B, ASCL5, ENG, PRX, URB2, CLEC4C, JPT1, TRIM64,
FANCG, AP1AR, IL9, CEP55, KCNN3, DNAJC10, OR4C16, NOL6, CCDC157, ABCA13, CELA2A, EPX, GABPB2, CDC42SE1, SLC2A9, WDR3, ANGPTL1, KIF1A, PSMA7, STS, DNPEP, GRIA4, FMOD, ZNF157, MMRN1,
H6PD, ARHGAP25, RNASE12, TUBA4B, SP9, MDFIC2, MRPL3, CORT, BRCA2, ZAR1L, SPTBN4, CEACAM7, SELENOT, KCNE4, LMOD3, KRT20, H2BW2, CABP2, CHGA, IFNGR1, FOXR2, SPECC1, PCDHB3, TAF11L11, MAP3K4,
AFF3, SGIP1, NCR3LG1, GEMIN2, OR5C1, NHLH1, NDUFC2, SYNC, NAALADL2, BANP, FCRL6, GOLGA8B, STK4, MILR1, ZBTB37, SUCO, AHSG, DRG2, RERE, RDH12, OR6F1, OOSP4A, SLC26A7, TMBIM1, XAGE3,
GYG1, SEC11C, P2RX6, ZNF711, GABRG2, DHRS4, TFAP2D, NOP53, DDX43, MYCT1, DUS2, MARCHF2, KDELR2, CFAP73, SLC6A16, SH2D3C, ZNF280A, PCED1A, PALMD, TGIF1, CDKL1, B9D2, FANCC, KCNJ8, FMO1,
PIBF1, ITIH4, H2BK1, ELANE, GTF2H3, EIF2B1, VPREB3, HOOK3, DLAT, RGS4, MDN1, TAF1B, IDI2, CSAG1, PRSS36, GZMA, OR4K15, RAD50, ATAT1, SH3YL1, TTR, PIH1D2, TMEM147, CCDC7, SOAT1,
CDC50A, ZNF77, GNPDA1, CHMP4C, DNAJC5, GABRA1, SCPPPQ1, CABCOCO1, PEX5L, ZBTB3, DNAJC8, ARHGAP31, SSX5, ORC4, GALNT15, SH3D19, SMAD3, IGSF11, TEX55, ZNF226, LGALS3BP, MMGT1, GGACT, PTPRB, SH2B3,
ST3GAL4, RSL24D1, SMIM20, WDR7, FBXW2, RBMY1D, ATOSA, TIMP3, ZGRF1, DYDC2, POTEB, FAM236C, TPR, KCTD18, HCLS1, ROS1, SLC18B1, KIF18A, LAMTOR3, DHRS2, RPS19, SEC14L2, EPDR1, RNF181, METTL1,
ASB7, PRLH, RUNX2, NCOA7, PTRHD1, SLC3A2, STARD13, AKAP13, PPIP5K2, GIN1, NEIL1, JADE2, MED27, C1QTNF1, SHCBP1, NPIPA5, ADRA1B, ABCG5, CLEC18B, CLDN24, CELA1, TMT1B, SMIM8, MCM7, RPL4,
KATNAL1, PCDHA6, TCEAL9, CENPN, C1D, OR6J1, HDHD2, TMIGD1, AADAC, BCS1L, HSD17B4, EIF1, NAPSA, ZNF622, MAGED4, CXCL8, UNC5D, UROC1, AKR1D1, DLEC1, NRBF2, TRIM31, STON1-GTF2A1L, NIF3L1, HTN1,
SLC27A3, VPS16, NDRG1, IFI6, UCP3, DCPH1, PCDHB14, FFAR3, LHFPL7, MRPL30, RAB21, OARD1, SOX9, PRR23D2, TAF1D, MED17, SUPT4H1, RUBCNL, PTPN18, MYBPH, ADH7, CLEC1B, RPL15, ACTR2, CALB2,
GNL2, TNXB, ARL14EPL, FATE1, BRF2, KHDC1L, IL17F, FXR1, MAP3K6, PDF, PMM1, KCNQ4, CNTN2, DOCK11, FUT9, EML1, KAT5, APOL3, SEMA3A, ZDHHC21, OR9I1, CHMP6, INPP5D, SPEG, ZNF623,
PLA2G1B, MMP13, VANGL1, TCEAL7, CD74, GTF3C6, RNASE7, KSR1, OR52A5, WNT5A, ERC2, PHF14, ARMCX5-GPRASP2, PRPH2, CHMP4B, CCDC51, ZP4, MED4, CABP5, UBLCP1, CLDN14, OR10A6, MYH13, SCLY, GLIPR1,
TAFA2, SLC35D3, COL17A1, GORASP2, NFAM1, MAB21L1, WIPI1, NIPAL4, IPMK, SLC25A45, TLCD5, ARPP19, POLR2J3, SLITRK4, ETV1, PKIB, AURKA, CSTF1, ALPK3, MIPEP, CD99, ADGRF5, ZACN, MPG, LEPROT,
DGKA, NAA60, ZNF597, PLA2G2D, BPGM, SGPP2, MARCHF7, CENPS-CORT, NSRP1, PRR5L, TXNIP, AKR1C1, ZNF107, ERMP1, PLAAT1, TBPL1, SPACA1, ARL17B, MRPL36, HINT1, ZNF275, TXLNB, TM4SF19, RAB7B, CYB561D2,
CEP89, FAAP24, PPP1R8, PKIG, CNTN1, BEX2, FCER1G, RAB30, CD81, REXO2, CNGA1, CAMKK1, ZKSCAN4, PIWIL3, PLCL2, ZNF469, SPAG16, PFDN6, XCR1, TSPAN6, MAFK, ZFP57, MYOZ1, RORA, CTNNB1,
USH1C, LNX1, CNTNAP3B, CNTNAP3, LINGO4, GRM1, CRLF2, XKR7, MRPL13, EEFSEC, RAD18, SLC35B3, ZNF354A, PLXNB3, CD300E, ASDURF, ZNF417, DDX60, RGS3, ICOS, ANXA1, LMNTD1, TUG1, MORC2, SULT1B1,
FGR, EDNRA, SNX2, PSMB1, PDE4C, HOXA3, MOB2, USP49, USP30, APOBEC3B, BICC1, ZIC3, LIMK1, RAPGEFL1, PRPF38B, DSPP, OR5B3, CCAR1, NDUFS6, FRMPD2, HSPA13, SCRG1, TOGARAM2, SPDYE8, VPS53,
ZFYVE19, P2RY12, KRTAP13-2, SLC17A2, KRT10, LARS2, OR2AG1, TOR1AIP1, CCL20, OR2AP1, UGT2A1, KCNV2, YIPF4, PECAM1, TMEM184C, ANO5, PYGM, KBTBD2, IL17B, RBM10, PPRC1, TSHR, F7, AKR1C8, ANKRD37,
EYA1, ARLN, CPNE8, FAM240B, BEST4, SERPINI2, KYNU, CLEC9A, CSRNP1, MTERF3, SPDL1, RNF113B, TMEM271, RFX2, GSTM2, PIR, SLC12A5, TFDP3, BSPRY, BPHL, PCDHGA9, THADA, BOK, NEU3, LRRC37A3,
FHIT, PMPCB, SPANXN1, TMSB10, H3Y2, FOCAD, TRIM48, DUSP13B, OCM, PRDX1, UBE2I, NDST3, DNAJC21, SNX13, TC2N, ARMC2, ZNF549, CAPN7, OCIAD2, SCP2D1, CAMK4, NDUFA1, CLEC3A, CPHXL, NLRP4,
MBD4, DVL3, LIPJ, EXOSC8, FAM25G, EGLN2, THUMPD3, ERBB2, LHX8, NOP2, EMC7, PGBD4, TP53INP2, OBP2A, ZNRF4, KCNJ6, ADCY10, PSPH, TMEM218, PTRH2, TIMMDC1, LZTS1, APH1B, GFI1B, GIMAP8,
PPP6R3, CASZ1, GKN2, WNT1, ETV5, ETV3L, RDM1, ZCCHC12, TTC24, ECD, SPDYE16, SBDS, BPY2B, BPY2, ARMCX6, ZNF710, EFNB3, ITGAV, VASH2, H2AB2, POTEI, MAP1S, SPATA12, CHERP, FDCSP,
NBPF11, SKAP2, TRPA1, EVI2A, SOX30, PGAP4, ENTHD1, ZBTB38, SNW1, PABIR3, CSF1R, ARFIP1, PPP2R5D, DNALI1, DPP7, PTPRD, TOP2A, CLEC6A, CLEC16A, ORC5, LGALS9C, CHCHD1, PIAS4, SRSF10, ITPKA,
RNF7, EMSY, RAB10, FAM216B, RFX4, SCARB1, INSM2, CSDE1, GOT1L1, TRAIP, ACTR6, RFC4, SLAMF8, TMEM8B, CSPG5, COLEC11, ING5, DTYMK, IL12RB2, DLX1, IPO8, RPRD2, OR5H2, CCDC170, NDUFB7,
TFF3, TNN, PPP1R3C, MOB4, TMEM156, NLRP7, SPEM3, LMO2, SYTL2, ERO1B, SLC22A24, CC2D1A, ABCD2, KDM8, UBE2V1, CEP350, OR4D9, GCDH, MYH2, POMP, OR1S1, CNKSR3, SDHAF4, UBD, SMR3A,
ADCK1, CKAP5, LINC02560, DMAP1, VHL, SV2A, ZIC4, TMEM216, TRIM73, PAPPA2, CNDP2, NPIPA2, PRDM1, RGS21, CCZ1B, SLC25A21, OR14A16, FAM234A, MAGIX, RGSL1, ZSCAN26, PPP1R2C, FAM90A23, FAM90A7, FAM90A12,
FAM90A11, FAM90A24, FAM90A22, DAGLB, VAMP5, CA7, ZNF692, F2RL2, PPP3R1, PALM2AKAP2, BRIX1, SHMT1, COMMD2, NUGGC, SMOX, CLPSL2, ZNF214, NPIPB6, OBSL1, ITPRID2, SERP1, TM7SF2, ALMS1, BECN1, SOCS6,
PRR23E, CREBRF, MYBPC1, CSPG4, SLC6A4, ANTKMT, CGB8, TRIM44, CGB3, ARHGEF6, DTHD1, TMEM191B, DHRS7B, PTGDR, SPA17, ADAM20, KLHDC9, PLG, HHIP, ZNF212, PXMP2, PRICKLE1, ANKEF1, DCAF6, NFKBID,
ACO1, MIS12, DCAF4L1, PSORS1C2, MMAA, OR2L8, MTPN, ARPC4-TTLL3, TASL, SERPINB7, OR6A2, GBP6, RESF1, MYO1A, APELA, ADAMTS20, NAT9, SLC38A12, CD38, KIAA1586, AP5M1, EPHA6, MIGA1, PDRG1, BTBD3,
FAM9B, QRSL1, RTN4IP1, DNM3, SYCE1L, SMYD5, TARDBP, TAS2R7, POLR1B, MRTO4, EMC1, CACNA1D, PLAUR, CPA1, SATL1, RAET1E, NLRP9, FAM216A, PLEKHO2, H3-7, CHP2, SLC11A1, CDPF1, RFT1, NPEPL1,
ZDHHC13, SLC25A27, CYP39A1, PYROXD2, SRRM5, GPX2, ZNF852, IQCF6, H1-4, TM6SF1, GJA5, SPCS1, EGLN3, SEC14L1, KIF20B, RPAP2, RPL10A, TGDS, CLDN9, MRPL15, TBC1D26, PLEK, PTGFRN, MRRF, RBM18,
CYP3A4, SSX3, APOBR, SRGAP1, TSPAN3, SGSM3, KRTAP15-1, GPATCH4, GALC, CTSS, GPM6B, CCDC134, PDK3, GDPGP1, ZNF324, HAS2, S100Z, RFC2, CARD18, ZNF415, ILF2, PAGE2B, DEFB129, SYT9, DSCAML1,
GINM1, PGAM4, CERS4, HDHD5, CCDC28B, USP14, CELA2B, ALDOC, SLTM, RPLP2, MLC1, RAB11FIP5, WDFY4, UCHL3, DTX3, NIFK, RTN4, ULK4, TJP3, UQCC1, CASS4, GTF2E2, RSPH9, IFIT3, SIRT7,
AVPR2, EPB41L5, LRRC69, CR1L, FASN, IP6K3, TAS2R42, PLVAP, TXLNA, SLC1A3, KRTAP20-4, TRDN, DNAJC11, MAGEA12, SND1, FEM1B, SLC26A11, CLPTM1, KCNS1, NKAIN1, CRIM1, RPL10L, ANKRD65, GPR179, OMG,
TMSB4X, TNRC6A, GPNMB, METTL6, CTTNBP2, HVCN1, VN1R5, TMEM278, POTEC, LCE3A, ESRRB, DDN, KRI1, VPS33A, TSPO, MSRA, MIPOL1, ULK3, ANKHD1-EIF4EBP3, ANKHD1, SAXO1, RRAGA, NEBL, TMC3, TXNL1,
PRR9, EPPIN, EPPIN-WFDC6, PDZD2, CLN8, KRT82, ODR4, KRT1, FPR1, RNF13, EDA, TM2D1, SPIN2B, MMP3, GLYATL2, CDK7, KLHL32, TSSK4, RNF123, GOLT1A, GLIPR1L1, FOXK1, RHOG, ZNF235, SEC23IP,
MOB1B, RPS19BP1, HAT1, PSMB6, HERPUD1, SCART1, GNL3, HAUS5, SH3RF2, DBX2, WDR36, MMACHC, PILRB, KLRC1, LY6K, DDX25, PUS3, CDK5RAP1, RPS9, MUCL1, PI16, NRDC, GSTM4, CLDN18, PITX2,
CRK, DIO3, SDR9C7, FBXW12, LLPH, ZWILCH, SYF2, ALKBH8, TMCO2, DBF4B, RAB4B, CLINT1, DDX56, NGRN, SMTN, PDCD2L, GATD1, EVA1C, SCN2A, CDR2L, PSMD11, PMCH, TOX4, TMEM68, LIN9,
SPMIP11, SGO2, H4C7, SHKBP1, NECTIN3, BAZ1A, TMED7, OMP, SMIM36, MAB21L3, ZNF613, PMIS2, STAT5A, SLC19A3, UGT1A1, RCOR2, SPANXB1, FGFBP2, MSH6, NKAPD1, NRXN3, PARD3, SMARCD1, M1AP, PLEKHM2,
SMARCE1, FAM9A, PKN1, TFB1M, SYMPK, OR52D1, GDNF, PDE1A, HAUS2, LRRC57, SLC25A37, ZNF689, ZNF331, PLCXD3, HDX, ZNF222, EXOSC9, SREBF2, IL25, IFITM2, MC2R, INIP, SNTN, S100A5, ZNF705B,
SHPRH, MDFIC, FSTL5, CCL4, TMTC4, BPNT1, COL10A1, CFHR3, MICU1, C1S, RAB11FIP2, LGR5, ZFAND2B, WNT8B, BTN3A3, DMRT3, CIDEC, HMGCL, NONO, SACK1B, LGALS7B, PLAU, PTPN7, CLDN23, PRDX5,
MOGS, ZNF12, KIF5A, FBXO32, MEI1, RIT2, MED25, ALDH3B1, TTC14, EVPLL, ZSCAN5A, METTL25, ITGAD, UGT2B11, CDH26, CATSPER2, RPL14, SPRR2F, TNFAIP2, CLRN3, SOCS5, USP11, STAMBPL1, HEMGN, HNRNPCL4,
TFPI2, NTNG2, ATXN2L, MIOS, RRP8, ILK, G6PC2, MLLT11, TIAM2, RPS6, MON2, TRIM75, GCSAM, TIGD5, TUBAL3, CASP10, PEX7, JUN, UGT3A1, ZNF491, RADX, OAS2, TM4SF18, ASCC3, CXCR3,
FAHD2A, GPR65, HTN3, PGAM5, KHDRBS2, CTNND2, ZC3HAV1, CENPC, AIF1L, POLR3G, FUZ, KLHL5, ZNF524, TNFSF13, ZNF585A, TRIM49B, CLCN3, ERVFRD-1, RAMP1, DSCAM, SIKE1, ZNF708, CIITA, ACTRT2, PARP14,
COPS3, GLOD5, DDIT4L, NFE2, COPZ1, UGT1A7, CEP131, PABPC1L2B, NFKB2, GAS2L2, DEFB131A, CPA6, MIGA2, HLA-G, NEIL3, SULT1E1, FARP1, H3-5, EBF1, CDK11A, LTK, KRT4, SF3B5, UGP2, SP8,
ADAMTS4, SAXO5, ENDOD1, ELL3, EPB42, SEPTIN6, LYG2, ANAPC16, CIMAP1C, INSIG2, ANO7, MT1HL1, SEC22B, BFSP2, ZNF284, TNFRSF11A, WDR25, WDR1, DRD3, CALU, DIS3, RBMY1F, RBMY1E, USB1, SCAF1,
PLXDC2, GPR32, TBC1D25, LARP7, LEF1, SLC16A4, SEMA3B, ACTL7B, RASSF10, BTNL9, XPR1, RTEL1, STMN3, TRPV4, KAT8, NR5A2, TIGD1, TGIF2, TMEM168, STAG2, LRIG3, TRIM24, TMEM74B, OR10A4, CCL23,
PLCB2, CDK18, SCTR, PLN, ZRSR2, THAP6, CCDC197, SCNN1B, PRPSAP2, THUMPD1, HSPH1, DEFB114, GMCL2, SNCAIP, POLR1A, NEIL2, OVCH1, KLHL33, ALG8, CD248, VSX2, SYSRN, RHOXF1, HOXC5, ANO6,
HCK, TOP2B, GIMAP5, MYD88, TBC1D17, NLE1, CDADC1, COX7C, SSX2, ITGA3, ZIM3, MYH4, SCRN2, DIDO1, TEX11, SNPH, TM4SF1, BLM, ANP32D, PFDN1, CHRFAM7A, TRIT1, ERLEC1, IL37, LOC105378220,
OR1J4, IL36R, TBCB, INTS7, DTL, OR4E2, RGS5, SNTB2, OR5BS1, SMG8, SERPINB12, SLC7A2, DAZ3, DAZ1, NT5C1B-RDH14, ZNF800, HAVCR1, NSD1, HCN3, CAPN3, ITGA7, CNPPD1, PWWP3A, POM121C, REEP4,
POLR2B, KBTBD3, APOC2, VAC14, FOXO3B, UBXN8, CHORDC1, PANX3, GPATCH1, USP32, BMERB1, ATP2C2, ZNF804A, XAGE1A, DEFB108B, AQP8, SLC18A2, RAD51, ZMIZ2, NTPCR, AKAP12, PKNOX1, UNC5C, NUF2, ANKRD42-DT,
SLC35H1, SV2C, PPL, USP17L4, OR1A1, SPATA17, ALCAM, SPIDR, S100A11, CLASP2, CGN, UVRAG, ZNF518A, PDE12, OR5A2, HEPACAM, FZD6, ZNF850, FAM153A, JPH1, GFI1, MRLN, GABRB2, SLC25A31, NR4A1,
CLDN25, RAD54B, S100A7A, OCRL, SBK3, CACNG5, HOXD12, PUF60, ACSM5, OTUD6B, SDR39U1, PHLDB1, PPP2R1B, OLR1, TGM2, P2RY6, XKR3, TIMD4, TMOD1, ARRDC3, ZNF891, AHRR, ARPC1A, MRPL4, NUP210L,
TMEM52, SPDYE4, CCDC192, CD180, TUBA1C, PTGER2, ABTB2, RCVRN, F13B, UCN3, ZNF160, MMP9, AGMO, TMA7, LINC02268, CUTC, CLCN7, CUTA, FAR1, IL18RAP, PPM1E, BDH2, HBS1L, NNT, CCDC146,
RAB15, GSX2, IFNB1, H2BC15, AQP11, PADI1, CNTN6, DMAC2, NRGN, LCE3E, AKIP1, DENND2B, KCNH7, SLC6A14, SLC35B1, TYROBP, SCUBE2, PYCR2, TPRX1, MS4A18, ETNPPL, SLC22A25, BZW1, TMEM38B, SPATA31H1,
UNC45A, ANTXRL, PSMD8, ZNF791, SPMIP6, CYP17A1, ZNF384, OR3A1, TCP11L2, UBAC2, MRPS6, SPATA6L, EXPH5, ALPP, MYLK4, ATP6AP1, SLC25A5, RAB3GAP1, DUSP14, PFDN4, PCDHB11, MTPAP, SEMA4A, LRRC49, SPOPL,
DDX18, ADH1A, RAD54L2, HMGB2, TMEM209, KLHL3, WFDC1, SGPP1, FZR1, PRKAR1A, KLF17, GPR156, OR11H12, CCNT1, SLC1A1, PLOD3, KRTAP8-1, UCHL1, FRG2C, USP21, ZNF132, BRINP3, REG3A, OCA2, MAGI3,
UBR7, GON7, OR4C11, MYO9B, HAUS8, ZBTB1, TMPRSS9, NOSIP, CCDC13, NCAPG, PCDHB6, HS3ST1, ORMDL3, GGT1, USP40, CDK5R1, TPI1, TCF19, C5, CCHCR1, RAD21L1, SMIM22, SEPTIN12, SPG11, NME1-NME2,
NME1, FOXN2, EXOG, CMC4, TECPR1, ITM2C, POU3F3, GSTA2, AICDA, ABT1, PPM1F, SCYGR6, METTL14, PEX19, ACP2, FAM50B, TIMP1, CSMD3, NUTF2, SLC10A6, ROPN1B, NSUN5, KLHDC3, CBLN1, OPN1MW3,
OR52E6, RGPD1, CORIN, GKN1, MAMLD1, DNAJA4, DEFB126, PLEKHF2, SOCS1, BCL2A1, TMEM144, MOK, MYO9A, GAB4, CCPG1, INKA1, PIERCE2, ZGLP1, AIMP1, WDR17, POU5F2, GPBAR1, TSLP, ATP7A, PGK1,
ODF2, TMEM135, SBK2, POLD1, LAPTM5, LYRM1, CCDC24, CT45A8, FIBP, MRPS18B, SPARCL1, NDUFA2, SCAF11, ADCY4, PNMA8C, DUS4L, CEP15, OR2T6, KLK13, KAT2A, OPN1SW, NMNAT3, BRD8, KIF20A, OR4X2,
KIF13B, FAM161A, SRP68, ABCB5, YTHDC1, ERVW-1, SLC60A2, TSPYL1, TRIM35, ATP11B, CDK13, MSX2, ITGB6, USH2A, PGK2, RBAK-RBAKDN, NXPH2, NACC1, SERINC1, MSLN, CCDC14, OR5J2, DCC, MLYCD, CPQ,
HMGN2, HCRT, MTMR14, PPP2R3C, SVBP, PAMR1, CRISP2, ZDHHC1, MITD1, XRCC3, CDH20, TGFBR2, KRT27, MARVELD2, MARK2, FLRT2, HSFX4, EIF2B2, SNRPG, TIFA, HSP90B1, MEF2B, RFXANK, BORCS8-MEF2B, LYPD6,
SEPTIN7, PDHX, TNNI3, TXNDC9, CCR1, LOC107987479, TMPRSS11A, GINS2, ACBD3, PEDS1, SPOUT1, ELP3, NISCH, UNC93B1, TSR3, GNPTG, ZBTB26, AQP3, BORA, MZT1, FSCN3, ZNHIT6, AHCYL2, KRTAP9-7, OR52E5,
UBA5, CCDC190, CCDC175, CD2, GPRIN2, RNASEL, DEGS2, ZNF180, NR1H3, DIPK2B, LY6G6F, LY6G6F-LY6G6D, RD3, CERKL, NEUROD1, TIMM8A, DESI2, THEM4, CC2D2A, CPNE1, TRRAP, MT3, SPANXA1, SPANXN5, SPANXD,
CYSRT1, TCEAL6, LMAN2, PPM1B, ZNF787, QPRT, POLR2J2, RNF8, CD6, DELE1, CFAP157, ANKRD12, USP17L1, SCAND3, BTG4, DNASE1L3, CREBL2, PHF23, NPL, TLR4, SLC25A15, SRFBP1, ZNF527, ADNP2, ZNF197,
GNAO1, ESS2, KHSRP, MTBP, OR2B3, TLK2, ATP2B4, PCDHA5, KCNQ5, PSPC1, POT1, STAT4, UTP14C, SETSIP, ZNF34, PFKP, NLRP13, MPV17, CALML4, PCBP2, IPCEF1, CLEC4A, GPAT2, NOL12, SELENOK,
GPHB5, CFAP65, PPP1R9B, AK4, NEDD8, NEDD8-MDP1, GMPR2, SUN5, CDX4, TMEM161A, SIRPB1, COBLL1, SIPA1L1, KLHL12, PSORS1C1, TGM7, ZMAT3, SRP14, TEDDM1, H2AP, LIFR, NPM2, SLC6A20, MACC1, ZNF268,
CAP1, CWC27, ZNF582, LDHAL6B, UNC50, COA5, FBXO36, OR6Q1, HSD3B1, CLK3, DNAAF19, CPLANE2, GIPR, GAGE12C, GAGE1, GAGE13, GAGE12H, GAGE12J, GAGE12D, GAGE12E, GAGE12F, GAGE12G, GAGE2E, GAGE2A, GAST,
RNF144A, NXT1, UNC93A, GBP7, USP17L30, USP17L28, USP17L5, USP17L29, USP17L26, USP17L27, USP17L24, USP17L25, WFDC8, AAMP, AGFG1, WDR11, PRSS51, ADGRE3, ARHGEF9, FAM76B, CEP57, ITPK1, ABCA1, B3GALT2, CATSPERT,
G3BP2, HDAC2, CXXC1, LPP, SUSD6, SULT2A1, ADAM28, DPPA4, TRMU, ERMAP, NUP98, NAIF1, SLC25A25, PGAP2, PRPF31, GPR84, PHYHD1, HSP90AA1, IL2RB, AP4S1, PLSCR3, COL4A4, COL4A3, FAM181A, GLCCI1,
INO80, OTOR, ACKR5, NATD1, DEFB103B, KIAA1549L, PRODH2, MS4A10, PPP1CC, FAM174C, WDR33, EEF1A1, NPRL2, SLC22A15, SLC35A2, PLA2G2F, IFT43, CCNDBP1, SHTN1, KRT72, PABPC5, IL36RN, IGFL1, R3HDM1, ZRANB3,
FAM89B, CAPN11, SETD1A, QNG1, IFNL1, SREK1, DDI2, WDR54, IL34, ZNF302, SCGB2B2, HJV, KRT83, SNTG1, HDAC8, DISC1, CREB3L4, OR5D13, RIBC1, RIPK2, KAT7, PIH1D1, CHST14, TENT2, ADGRL3,
HTATSF1, SSX2B, SEC22A, OR11H4, PABPC1L2A, SERPINA2, AMN1, LCE4A, TRAPPC9, CXCL9, POU6F2, MAPK8IP1, EP300, TMEM81, CD1C, PCMTD2, PMP22, THBS2, GRM3, FCER1A, GLT8D2, HCFC2, UBFD1, EARS2, BPIFB2,
SCUBE3, PLCG1, SLC10A5, RBM28, RGS18, TRA2B, TMPRSS11E, CEP20, TAF1A, ACADS, ADAMTS5, BRIP1, MOGAT1, SDAD1, PTH1R, ARHGDIB, LYST, MYOM1, HDGFL3, DOCK1, ITGB3BP, COA7, NR4A1AS, CACNG1, IRF3,
HDDC3, WDR83, RNFT1, RELL1, HOXB3, HOXB6, TMEM165, NXF2, SAGE1, SPC24, EPC2, MARCHF9, CEP44, MYO1G, CLEC3B, RAB8A, UBN1, N4BP1, SMAD4, LTN1, EXOSC4, LAMA4, MYBL1, NCKIPSD, TAF1L,
DNAJC17, PDP2, RBMXL3, GPR15LG, SLC39A2, RALYL, ODAM, PBDC1, DCSTAMP, CDKN2A, GLIS2, OR5T3, METTL2B, TLN1, ARL15, ACOX1, CYTH4, TSPAN32, ABCC11, RUVBL1, SNX31, DHRS12, MYH8, AKAP11, CIPC,
SETD9, ADAD2, QRICH2, SQOR, KIAA2012, IGSF9, ALDH1A1, KLHDC2, CASP12, APCS, EFCAB3, IZUMO2, LDHB, ZNF438, ALG3, EEF1AKMT4, MTMR1, MST1R, OR6C76, MALRD1, BRS3, NLGN4Y, MC4R, REELD1, ZNHIT1,
ENPP1, LBP, GJA1, BAIAP2L1, ZNF684, FLVCR2, GANC, MAGEB6, RNF2, SLC2A7, STARD5, GSTCD, ZNF639, IGBP1, TRPM7, DOHH, ZNF300, PSMG4, TUBB2B, CCNB2, TTC5, IVD, RNF10

Gene list: NKX2-3
NK2 homeobox 3. This gene encodes a homeodomain-containing transcription factor. The encoded protein is a member of the NKX family of homeodomain transcription factors. Studies of similar proteins in mouse and rat have indicated a potential role in cellular differentiation.[provided by RefSeq, Mar 2010] (NCBI Entrez Gene Database, 159296)
Link: https://ncbi.nlm.nih.gov/gene/159296
